Abnormal Limb Mesenchyme Morphology MP:0011261
Mus musculus, Enrichr library MGI Mammalian Phenotype Level 4 2024

Set type: genes associated with a phenotype
Resource: http://www.informatics.jax.org/

Genes (9):
- Ddrgk1 (DDRGK domain containing 1)
- Dync2i2 (dynein 2 intermediate chain 2)
- Gas1 (growth arrest specific 1)
- Gdf5 (growth differentiation factor 5)
- Grem1 (gremlin 1, DAN family BMP antagonist)
- Ofd1 (OFD1, centriole and centriolar satellite protein)
- P4ha1 (procollagen-proline, 2-oxoglutarate 4-dioxygenase (proline 4-hydroxylase), alpha 1 polypeptide)
- Tctn2 (tectonic family member 2)
- Wdr19 (WD repeat domain 19)
